# Prelimbic area, layer 2

Organism: Mus musculus (genes given as human orthologs)
Source: Harmonizome dataset Allen Brain Atlas Adult Mouse Brain Tissue Gene Expression Profiles
Set type: tissue
Association: gene-tissue associations by differential expression of gene across tissues
Measurement: gene expression by in situ hybridization

High expression (945):
BBS1, BAK1, USP37, WDR47, TEX30, HIGD1C, ELP5, INTS15, NDUFC2, CDK2AP2, SERPINA12, WNT7A, CCDC125, IPO5, SLC35F5, SAG, MARCHF9, LINGO1, NOXRED1, MAP3K10, SERINC4, TRIM32, EMC2, CCAR2, EVC,
GLT8D2, IL11RA, SLCO1A2, SUSD5, CSTF2T, RAB5C, CDK2, TUBGCP2, LYPD8, ATP6V0C, AHDC1, IKZF3, HPSE2, VPS26A, VPS53, UBE2K, CLEC4A, PRDM15, PHRF1, MTMR6, MGA, KLHL34, PTPRH, DYNLL1, TTC38,
FBRSL1, MARS2, MRPS18C, ADGRF1, KCTD20, EPHB6, JADE2, GRK6, GPR19, MIER1, POLR2K, R3HDML, SEC61A2, RORC, NCKAP1, TPPP, SERAC1, DTX4, SF3B2, SMNDC1, ATL1, CCER1, SLC2A8, MOCOS, DKKL1,
SYN2, TNN, BRF2, SYF2, RIMBP2, KAT2A, MAP2K2, GBP3, FGF17, POLR1D, SORCS1, TOM1L1, SYNGR1, SLC30A10, NUDT16, SGTB, DECR2, TBK1, DHX16, AGL, PHF24, TYSND1, ARHGAP1, CEP89, SENP6,
DNTT, UCHL5, UAP1, WNT7B, MED13L, CHKA, REG1A, PDGFC, FAR1, MPHOSPH8, STMN1, CDK13, TMEM127, CERCAM, CTTNBP2NL, RABEP1, DHX9, PTER, TBC1D14, TSHR, SAP30BP, SHISA4, BANK1, VAMP5, FBXL2,
CDIPT, AGBL3, ATP5MC1, PYGM, TMEM126A, UBE4A, NOL4, KIF4A, LTK, CREG2, CFP, UBE2D1, ETF1, UBE2B, KRT75, BLVRB, NFXL1, BTRC, CDH11, KPNA4, ADCY2, MMGT1, SYP, DKK3, CCDC66,
LY9, HCFC2, PSME3, MTARC2, IFRD1, NLGN1, SEMA4B, OTUD4, HIVEP1, ECHDC2, TEX264, VPS4B, MORN4, GDAP1L1, PPME1, SCN2A, CNRIP1, SLC25A29, IFT54, HACE1, RNF20, FAM234B, CD72, VAPA, STK33,
SSNA1, KIFBP, NDST3, STX7, ZMYM6, BRPF3, INTU, KCNG3, FER, GSPT2, SPOCK1, UBE2D3, ASXL3, KIAA0319, CDYL2, COG3, SNX10, ARPC3, IGSF8, APBA2, FBXO11, SUSD4, PLPP7, NIPA2, FAM91A1,
TPD52, C4orf17, LAMTOR3, P3H2, FFAR3, AGR2, TRIM23, LACTB2, NLRC3, DNMT3L, ADCK1, BMP3, DYTN, FMO2, KCNMB4, LRP4, AURKC, CSNK1G1, DAPP1, RAPH1, TOX, SPATA31G1, STXBP5, DDX6, ADGRL1,
NIT1, SEC61B, PER3, PKD2L2, TFR2, GATA1, PTP4A3, RGS9BP, ABHD12, AP5B1, ADGRF4, BTAF1, ZNF407, STARD7, BARD1, PPP2R2C, TRAK2, PPIL1, CYCS, RGS12, HPRT1, AGO1, LAMA4, WWOX, IRAK1BP1,
KIF21B, NXT1, RTN4RL2, LANCL2, GPR87, RNF186, ATP5MK, MAP3K9, OR4Q3, CCNJ, ALG1, TMEM94, FRMPD4, ALPK3, CIMAP1C, NEIL2, ZNF397, SPG7, RAB26, PCNX2, ABI1, CLTC, PPP3R1, KLHDC1, SSBP3,
TMEM74, LDLRAD4, UMODL1, AGBL4, FXYD7, ARID5A, SPRED1, GRB2, SMPD1, STK40, RIPOR1, LRRC30, KIAA1549L, SNAI3, MBTPS2, PLK4, DDIT3, CSPP1, LDB2, SMYD3, WBP11, PKN1, TBC1D24, ADD1, PEDS1,
MMP1, SPATA25, SATB2, VMP1, PRRC1, CYB5R4, PGAM5, DMXL2, AZIN1, PSMD8, CSTF1, SLC67A2, RPE, SHMT2, PLEKHA3, KNOP1, GBX1, PALMD, HDGFL2, CLOCK, QTGAL, SRSF7, WDR82, LYZL4, TMEM87B,
ZNF182, IL10, PRSS12, TECPR2, ZNF394, CST6, CD2AP, PPT1, ITPA, FOSB, ARNT2, GBP2, CDKN2A, FIGLA, FUBP3, POLR2D, SFT2D1, MSL3, SMARCA4, VPS33A, JPT1, PALS1, B3GALT1, ATF6, HSPBP1,
USF1, UQCRFS1, LZTR1, SERGEF, ZNF697, AHCTF1, PTEN, FBXO48, EVI5, DAND5, HPGD, NDUFA2, SCP2D1, CXCL12, KCNH3, WAC, AQP8, CEP162, FRRS1L, PTBP2, CFAP299, UXT, SLC22A25, NEUROG2, SNX7,
SLC35F1, TCTN2, SMAP1, KCNG2, KIF2A, TMEM240, IMP4, SIRT7, CTDP1, PRSS16, FBXL7, UCHL3, DNAL1, SCAMP5, DDX3Y, GNB1, GTF2H3, ZFP2, AIMP1, ARF1, TRUB2, TAF1, MPLKIP, FAM117B, SIRPB1,
ZNF292, MYSM1, RANBP9, RAPGEF5, BTG4, PRDM4, NUFIP2, METTL9, TUBGCP6, GNPDA2, PM20D2, CFAP77, SAMD12, DXO, KREMEN1, CHD1, NSD3, SERTAD1, NAA25, OR52I2, NT5C, CNGA4, WDR48, IGSF9B, PSMC2,
DARS2, CHRNA9, GNL2, MYL4, PRKAA2, GK5, AP4E1, PYY, OR4D6, HDAC9, DYDC2, EIF2S2, LOC100505767, DPEP2, CYB5A, DHX57, EID1, VPS45, TNIK, TNFRSF13C, FOXK2, MAPK8IP3, CXADR, MCUR1, BYSL,
LMAN1L, SREBF2, BHLHE40, YPEL1, ASPM, NDUFB9, UPK3B, FABP3, CACNB1, ABI2, WDR1, CACNA1E, DIS3L2, AIPL1, MAT2B, SLC39A10, TMBIM4, BNIPL, INTS10, PSMB4, ADAM29, SMPX, GNG12, IPO7, RLF,
OR51I2, KCNG1, AMBP, SOX6, COLEC10, OXLD1, DYM, PIP4K2A, ADIPOQ, ATG4C, BAP1, ATP6V1A, TSACC, HDDC2, STRN4, ADAM10, NBEA, GADD45G, C14orf180, KLHL18, SCYL3, CHST7, COX7A1, BOD1, CRK,
TNPO2, VPS8, SLC16A8, DPYS, PRR14, ATG12, GTF2F1, CCDC185, BRD9, KLHL12, CLDN9, PRG3, PRKAR1B, TEX2, IFNE, ANKRD33B, RBM45, CXCL17, PLOD2, CLP1, MEFV, SERPINA7, BTBD10, RAB20, NAPEPLD,
MEGF9, SLC25A44, C19orf53, SLC30A1, RAD50, MRM2, PCDHA10, PUS7, DNAJC13, ZNF365, SLC2A3, CNTN4, DMAC1, COPZ1, MCTP1, HTATIP2, MRE11, RAB33B, GPATCH2L, ZNF280D, FCN1, IL1RN, MRPL50, ATF1, ANKRD12,
TMEM150A, TASOR, SHOC1, FGG, CHSY3, WDR17, TLK1, TIMM13, CLEC18B, KRIT1, SORT1, ACTN1, TMEM175, CHN1, RAD18, MLLT11, ZC3H11D, RTL6, FGD1, VPS35, PALM3, RER1, TM4SF20, NEB, UBR3,
ZNF689, ZC3H14, PUM1, SNTA1, VRK1, PACS1, HOXA6, ACO1, DYNLT3, SNX4, NDFIP1, TENM4, PMM1, ARID3B, HEATR5B, PIANP, UGT2A1, CRYL1, RBPMS, HNRNPK, RB1CC1, NEO1, CKLF, DNAH14, SHLD2,
SLF1, RAB39B, SLC30A5, SLC22A6, ZNF14, SLC7A7, COL4A4, GRAMD2A, VIPR1, GTF3A, FERD3L, GFRA2, RPS2, KCNT2, HADH, EIPR1, EPB41L2, UQCR11, GNS, PIKFYVE, OSTM1, SALL4, PLAC8, DUSP2, USP14,
RGS11, RTN3, ALDOB, RXFP1, CHL1, PPP1R12A, AGBL2, PPP1R11, GTPBP4, C18orf32, TMEM63C, IQCE, ZMAT2, CLCN2, EGR2, MMD, LOC728637, ENDOU, SLC12A1, RBM19, WT1, CD22, EIF4A1, OPN1LW, DYRK2,
GRK5, EFCAB5, LASP1, PDHA1, ATXN7L3B, SIDT1, CASP4, PCDHA6, RNF224, SMARCA1, NIPAL3, ASNSD1, DENND4A, SLC6A7, CHRNA2, ATG2B, NCOR1, CLK4, MTRFR, GPRC6A, TDRD6, CD79B, KCTD13, WDR45, KCNB2,
KLHL21, CSMD1, SNCA, MED11, ATP9A, LIPT1, PPM1K, LDAF1, RAD23B, PON3, SLC35C1, OTULINL, NFYB, FBXL17, CCDC159, NAGK, RUNX2, RTP2, AP1S1, NPTX2, TANGO2, BCORL1, ADAMTS8, CNOT11, NCBP2,
TFAM, HINT2, SLC12A6, C10orf88, HERC6, NAPG, SYNGAP1, GPAT3, SUB1, TMEM64, CAPN5, C6orf62, ZNF2, CASC3, SHC2, STARD6, SRPK2, THPO, SLC3A2, MTMR12, RILPL2, GALNT9, NICN1, CWC25, PPP4R2,
ABCC5, KLF8, KIAA1217, AP3M2, SLC35E2B, CFAP90, MED19, PPP2R3A, RIOX1, MIB1, EIF1AY, PCSK5, ENTPD8, HAUS6, ZNF865, RPL15, CHRNB1, CCN3, IGSF21, RIMS4, ABO, STRN, ZNF729, ING2, RRM2B,
ZFP64, DEDD, CARNMT1, UTP4, CPB2, MAP4K1, TELO2, RNF217, PSME4, PCLO, TMEM273, RAP2B, DUSP14, TTC5, SZRD1, LMOD3, B3GNT1, GOLM2, GAREM1, ARPC1A, CXXC4, UGT1A6, UHMK1, STK32C, HTR2B,
AK4, RIT1, CRKL, FCHO1, USP53, CCNY, LZTFL1, LRRC71, MTO1, EIF2S1, CDH10, KLHL3, SRR, ARHGAP42, MGMT, NMT1, GPBP1, SSBP2, TLE2, NEIL1, GRP, ZMYND15, MEI1, MBD3L1, MYO18A,
ATP6V1E1, EFHB, TBR1, ARFGEF1, TOR2A, DENND1A, KIF3B, XBP1, MTERF2, CBL, PDGFB, MYADM, PEA15, GNL1, ULK3, THRB, TBCE, CPA4, PRPF19, SYT16, ACBD5, SGIP1, CCT8L2, SACK1B, CHTF8,
HECTD4, CFAP251, GMPPB, HERC4, MSS51, SMIM7, IFT122, CCDC182, ABHD14A, DTNA, GPRC5A, CORT, LAMC1, LIPG, STRN3, DCAF5, MRPS34, ENO1, MAPK8, UNC13B, NSG2, ADAMTS18, TIMM17A, PHETA2, SAE1,
E2F5, TRIB1, NUP210L, CLEC1A, TSPYL1, FAP, ESYT2, ARMC8, FAM227A, RNF41, UMOD, ABT1, DNM1, ZNF516, LBX1, FAM171B, BLTP3B, HNRNPC, MMP7, GPR179, DNAH8, ABHD17A, PCMTD2, XKR4, ATP11B,
CRY1, MBIP, DMAC2L, KMT2C, DDX50, JMJD1C, WDR83, DUSP6, PPP6C, FLAD1, ZBTB42, PAK6, TNR, FMN2, PEX11G, PHF13, BPNT1, DICER1, ZNF189, KIAA0040, WIPI2, YY1, PUSL1, ZFYVE26, GSTCD,
CHD1L, ASB15, MRPL38, ORMDL1, TAGAP, KLHL20, CNIH4, DNTTIP2, ZNF583, IKZF4, NIPSNAP2, LRRC73, MIA3, MZF1, CTU1, SLC43A3, NEDD9, KAT7, ZEB2, SYCP3, OGA, UBAP2, MEA1, CNTN1, ACVR1C,
EPHA2, YEATS4, RACK1, CSNK1A1, NUP205, PABPC1L, FHOD3, CEP68, HELT, TMEM132A, GGCX, SP3, KDM3A, ACMSD, TICRR, NHLRC3, RMP64, OR2AG1, DCLRE1C, TMED9

Low expression (642):
FOXR2, ARHGAP22, TMIGD1, LTB4R, PLA2G7, RGS1, TTR, TIMM50, HMGCS2, ANGPT2, PRR5L, PHACTR2, MCAT, NDST4, AFP, ST8SIA6, DTX3L, FKBP14, GUCA2A, FGF1, NMU, SLCO4A1, LRRC32, GLUL, PTGDS,
KRT25, MTUS1, SYVN1, CROT, COX6B2, FN1, MYO1D, C19orf18, BIRC7, NAGA, TMEM253, DRAP1, DDX60, CFAP43, SNED1, LCK, NEK2, LOC100652824, STAT5B, TSFM, NAAA, TDRD9, SERPINH1, RANBP10, OSMR,
RNF185, ECM2, NXPH4, CCDC169-SOHLH2, PRR15, GBP7, SELE, PRKCSH, SLC25A12, TCAIM, PHKB, NUDT21, RAD51, SLC4A4, MALSU1, RGS10, CACHD1, LIM2, GJC3, TNFRSF11B, SOFU1, RETN, POLE2, RHOG, GFI1B,
IGF2BP1, LAMA1, VCP, SLC7A13, WNT1, SHKBP1, LRRC1, EIF4G2, LIAT1, DEPDC1B, AADAC, PROKR2, PLTP, G6PC2, TMEM38B, ADAMTSL4, ROMO1, RCBTB2, CEP57L1, SCARA5, FAM178B, PLA2G10, ABHD3, VDR, DOCK10,
KCNA10, EVPL, TMEM150B, C6orf136, VSX1, RNF170, TSPAN9, ZNF558, PLA2G4D, TNRC6A, MMP28, PCDH9, CA5B, PLEKHG3, DCDC2, RPUSD4, FLYWCH2, ITGB4, TMC5, MRPS22, PHLDB1, CCDC127, DBI, ATP6V1G3, C5orf47,
GPR37L1, CAPN9, PCDHB16, N4BP2, CLDN10, GRHPR, TBX19, NDUFB7, MLXIPL, LYG1, FBXO5, AIFM1, KANK4, KIF13B, PFDN2, VLDLR, CENPN, TLN1, FGFR2, CDKN2AIP, RAB27A, OAS1, BMP6, SDR9C7, IRGM,
KCNN3, GCNT3, CCPG1, MAPKAP1, DUOXA1, P2RY13, CD274, PLA2G5, HES6, FBLN5, MRGPRF, C5orf52, MAST1, SCN11A, TTLL3, PGLYRP1, ATP1A4, MAPK8IP2, THBD, FSD2, LRRC49, PTGR2, COX10, SDSL, MEX3A,
RPS24, ANKRD35, LATS2, INPP5F, DNALI1, TATDN2, RNASE4, TMEM14C, GLIS3, RASSF8, GAS1, TMEM11, KAZALD1, RNF207, HTRA2, NKAIN1, GREB1, ACSS3, MED30, CYP2S1, TMEM125, FGFR3, FAM149B1, RHBDF2, CNPY1,
C1orf198, CFH, FAF1, GGH, OTOA, MRPL4, WNT10B, PSKH1, WBP2NL, FNDC3A, BRWD3, TRIP6, ADAM2, ACADVL, SELENOP, MME, RERE, DPY19L4, CATSPER1, FAM47A, GPR157, LEMD2, DLX3, POLA1, NIPSNAP3A,
ZNRF1, FOXD2, DCPH1, KRT27, CARD9, FNTA, POMC, ENPP1, MPL, CYP1A2, PALM2AKAP2, DNLZ, JAML, ZBP1, PIEZO2, MS4A1, ACBD6, SEMA6A, IKBKB, MYH14, FANCE, ACSL6, ADAMTS4, PLK1, CMTM7,
SLC35G1, SUN2, GGT1, SULT1B1, NRSN2, CNTFR, ATP1B2, RAB30, CTSK, EIF3F, ABHD14B, CSRP1, PYCR1, CAVIN3, SOX10, PACSIN2, CDH22, POC5, MYPN, MCF2, RNMT, MIX23, PALLD, STAT5A, CDCA8,
TIMM17B, LRRD1, PDK4, CPSF3, ANXA6, PTTG1IP, PKP1, ZFP92, RPL37, CCDC8, NOTCH2, CACNB2, BCKDHB, PPP1R14D, SARDH, SLC25A24, ATP11C, DCXR, FHDC1, TNNI1, SYNDIG1L, GAL3ST4, SLC19A1, CAVIN2, EVA1A,
MAP3K1, C2orf76, UBE2R2, CDC42EP1, DLX1, CITED2, PAPOLA, DPF2, RPAP2, ORC3, C11orf65, MAPK8IP1, CLDN11, CAPG, CFAP70, KRCC1, UBE2L6, RLIG1, NMUR1, H2BC10, BNIP5, ESCO2, SLC17A6, VWA3B, TPRG1L,
GPR160, SPMIP3, PPCS, NGDN, GCKR, VAMP1, BCL2L12, PAFAH2, HGSNAT, MAP2K6, MTRR, PTPDC1, EML6, MDFIC, LRCH4, EPHX3, PRLR, ZNF423, CAVIN1, CDX4, RXRB, CCDC180, DNAJC15, GSTA3, PLEK2,
G3BP1, NEXN, HMG20B, CA14, LRRIQ3, CA2, FPR2, PTPRB, OLIG1, TMPRSS5, FNBP1, SERINC5, TKTL2, HHIPL2, KMT5C, LARP7, PRSS42P, TMT1B, SINHCAF, WDR11, COMMD5, ZNHIT6, SLITRK6, BLMH, ERCC6L2,
IFNG, SIGMAR1, CAV1, RAF1, IL33, OBSCN, PTGIS, MAP2, UBLCP1, ITPRIPL1, RENBP, TNNT3, SLC17A2, KCTD19, APP, OLIG2, STON1, IGF2BP3, SAMD11, MPDU1, GPLD1, SLC6A9, MAB21L2, VWA2, PTPRCAP,
KPTN, HSD3B2, IL6ST, MEF2B, KIFC1, STAT1, MMP11, TMPRSS6, CYP4A11, ATP5PF, ZNF8, HORMAD2, CFAP276, ABCA1, FILIP1L, DDIT4, GRIN1, GLRA4, MGP, STARD9, TNS1, GUCA1B, INPP4B, IKBIP, COL1A1,
MSN, CLIC4, ZNF358, SLC28A2, ICE2, POU2AF1, ARHGAP24, FBLN1, VWA5B1, PLP1, LAP3, DNAJC12, DDR1, ZHX2, ELOVL1, QDPR, TPH1, TTC39A, CRYAB, SNCG, ITIH2, TRAPPC2L, SAMM50, RABEP2, PTPN22,
RAB3GAP2, ATP5PO, PHLDA1, AFM, SPARC, RIBC1, TSPAN2, RBM15B, SARNP, EDN3, TDRP, LIMK1, H2AZ2, STIM1, DMRT3, USH1C, OMG, GPR84, KLHL1, POU2AF2, ESRP2, PHKG1, RMI1, TRH, ARMH4,
PHF12, CNBD2, RELB, NEFH, RAB34, MBP, NECTIN4, TPX2, SLC25A33, GTF2A1L, PHLDA2, FA2H, GFAP, FAM199X, GJA1, AQP4, EPPK1, HES7, PCDHGC3, ARHGAP9, FCGBP, WFDC1, QPCT, AIF1L, B9D1,
ALDOC, SLC4A2, NDUFA5, BRMS1L, NFIA, CABCOCO1, NHERF2, LMO2, SLC22A8, PACS2, ATP6V0A4, LGI3, ATXN2, KLB, SLC6A11, PDHB, TROAP, LYZ, CCR9, GLYCTK, GSTO1, APOA4, MOG, PRR5, PENK,
IVD, ZCCHC7, PRDX6, TXNL4A, PSAT1, AARS1, FMOD, USP54, GFI1, MRPS35, CCL3L3, DPF3, NLRX1, SFXN4, TUBB4A, IGFBP2, GAS2, MYO6, ACSL3, POLE3, NR4A2, BEND6, MACROD1, ARFRP1, IGF2BP2,
ELMOD1, QKI, ADM, PCTP, DBNL, FXR1, ITPKB, KCNG4, LNPEP, PRR32, OGDH, INTS9, GNG13, RBMX2, LCP1, LAMB2, LETM2, CDKN2D, C5orf34, SERPINB1, TM4SF1, MRPL39, APOE, OTUD7B, CARHSP1,
CYP20A1, SLC30A9, COX18, ZNF780A, PUM3, CD74, SLC35G2, QRFPR, CSRP3, CDKN1B, ACSBG1, ST6GALNAC4, CLIC6, MAD2L1, EPRS1, TKT, PDE6D, ANK1, CIAO1, TRPT1, SLC25A20, CSRNP1, PSMD10, TIE1, TRIM25,
UNC13C, SLC44A1, NACC2, CANT1, HELB, COMMD7, FRMD4B, ERP44, ETFRF1, AIFM2, AREG, RBMS3, GLTP, HLCS, IGFALS, CACNG5, UBE2W, TANC1, ADGRG3, SH3BP1, FABP4, C6orf47, SCEL, PLLP, KLC2,
WDR18, CALB2, ABL1, KCNJ10, RANBP1, AIMP2, CYTH1, UBL4B, FSTL1, OTUD6A, GATM, IGFBP7, UBE2F, NACA, BIN1, TTYH2, TMEM219
